# Lymphatic endothelial cells in Intestine

Organism: Homo sapiens
Source: Enrichr library Descartes Cell Types and Tissue 2021
Set type: marker genes of a cell type
Resource: https://descartes.brotmanbaty.org/bbi/human-gene-expression-during-development/

Genes (57):
ABCA4, ADRB2, ART5, CCL16, CCL21, CELA2A, CMKLR2, CRACR2B, CYP2AC1P, CYP4Z1, DAND5, DBF4P1, DSCR9, ELMOD1, FLT4, FRMPD2, GDF10, GNAT3, GRIK1-AS1, HYAL3, IL7, IRAG1-AS1, KLHL14, LIMS4, LINC00115,
LINC00316, LINC00636, LINC01600, MIOX, MMRN1, MPP7, ODAPH, OXGR1, PARD6G, PAX3, PGM5P1, PIH1D2, PLA2G4C, PLIN5, PLSCR4, PM20D1, PROX1, RALGAPA2, RASL10A, RDH8, RNU6-1219P, RNU6-181P, SLC30A3, STAB2, TBX1,
TFPI, TIPE3, TP63, TRARG1, TSPEAR, UBD, Y RNA
